# HIVEP1 (HIVEP zinc finger 1)

Organism: Homo sapiens
Source: ChEA3 tissue library, skin
Content: genes co-expressed with the factor in samples of this tissue

Co-expressed genes (300):
HIVEP2, KDM7A, EP300, ATXN7, MTSS1, KIAA1217, ARHGAP32, WNK1, TET2, FGD6, PRRC2C, TP63, NIPBL, SPEN, CHD2, ATF7, GATAD2B, AFF4, ELK4, TAOK1, MARF1, PLXDC2, STRN, PTBP3, IQGAP1,
PRDM2, REL, ITSN2, CRYBG1, FRMD4B, MICAL2, MED13, RCOR1, DICER1, KLF3, CTNND1, MAST4, SERTAD2, BHLHE40, SACK1B, OTUD4, EFCAB14, LATS1, KMT2A, PTPRE, KIAA1671, KAT6A, ARHGEF12, AKAP13, RAPH1,
AIG1P1, GAREM1, BMP2K, MRTFB, LNPEP, USP25, SP1, SOS1, ADAM17, NOTCH2NLA, CCSER2, ESRP1, MED13L, SMG1, LRRFIP1, CLASP1, ANKHD1, UTRN, MEF2A, LRBA, RBM33, N4BP1, NCOA3, MXD1, KDM1B,
ASXL2, ATP11B, MACF1, WDFY3, SLC12A6, ANKRD17, MYCBP2, ELF1, TMEM131, KTN1, RFX7, MTUS1, ERN1, NECTIN1, NCOR1, MBNL3, DGKH, TCF20, NCOA6, CLIP1, ASH1L, BAZ1A, VPS13D, DSG3, DST,
NPIPB4, CCDC186, DOCK9, GAB1, MPEG1, BRAF, PTPN3, CAMSAP2, KLF7, ABCA12, NFAT5, SYNE2, AHNAK2, CTTNBP2NL, PATJ, NIBAN1, STON2, SLFN5, SETD5, RALGAPB, PDE7A, WAC, EGFR, IL18R1, SETD2,
ABLIM1, USF3, PRKCH, WASF2, TSHZ2, TC2N, ARHGEF34P, GOLGB1, DDI2, GSK3B, BPTF, WASL, DSC3, PPP4R3B, COBLL1, KMT2D, SGPP2, ARHGAP21, FRRS1, CDK12, ARHGAP25, AFDN, PCM1, TMEM154, CFLAR,
CCNI, BAZ2B, FAT2, GCSAM, DSP, RALGAPA2, SIK3, TJP1, GRK3, LDLRAD4, TCP11L2, RP11-17P16.2, DIP2B, RESF1, GOLGA4, AHR, MAP3K2, RALGAPA1, RPS6KA3, NCOA1, WDFY2, ABI3BP, SLK, PPP1R13B, CSF1R,
KMT2C, ANKRD12, EHF, UBN2, NCKAP1, SPG11, ADAM28, PCNX1, CBL, HUWE1, KDM3A, WWP1, ERAP1, MFSD6, MTRNR2L8, CNOT1, PPP1R12B, ZNF641, GJB2, BMPR2, CLDN1, EXOC6B, BLTP1, SDR42E1, HIPK3,
KDM2A, RBM47, ZFP36L1, FRS2, CEP350, FHIP1A, HIVEP3, MCC, SH3GLB1, ITPR1, ITGAV, RC3H2, PRR14L, MPZL2, TAB2, AGO2, SLAMF8, SLC22A23, NFKB1, USP24, CELSR1, NDRG1, SEMA4A, MED14, PNRC1,
ZNF609, TRAF3IP3, TRIM33, CASK, MAP7, CDH1, SEC24B, PCDHGC4, FRYL, TNFSF10, ZC3H6, HECTD1, B3GNT5, KIAA0040, TAB3, BLNK, RAPGEF5, EMB, FAM110C, RBBP6, ARHGAP5, CREB5, MCTP2, BACH2, SMAD1,
MYO5C, BACH1, JAG1, NBPF19, RP11-155N3.4, NFATC3, FOXO3, TRIP12, CNOT6L, LRRC8C, FOXN3, ARHGEF5, NSD3, AC013410.2, ATP10D, TNKS2, RP11-797H7.1, CCDC6, SETX, CLCA2, AKAP11, HECTD4, ZNF562, RAP1A, ETS1,
BCL2L11, PDS5A, UBE2H, SCAF4, CAST, CBLB, MAPK6, LCP2, ZCCHC2, CREBBP, TAS2R6P, LNX2, MYO5B, RAB27B, WDR26, RNF152, DSC1, SESN3, FKBP1AP2, IL2RG, OGA, RELCH, ACVR1B, PTGER4, XRN1
